Organism: Homo sapiens
Source: Probes & Drugs

Targets (16):
- LEF: biochemical pActivity 4.9
- GAA (alpha glucosidase): biochemical pActivity 4.6
- FBXO3 (F-box protein 3): biochemical pActivity 5.9
- FFP: biochemical pActivity 4.25
- ALDH1A1 (aldehyde dehydrogenase 1 family member A1): biochemical pActivity 4.75
- RAB9A (RAB9A, member RAS oncogene family): biochemical pActivity 5.8
- RORC (RAR related orphan receptor C): biochemical pActivity 6.7
- KDM4E (lysine demethylase 4E): biochemical pActivity 4.4
- MAPT (microtubule associated protein tau): biochemical pActivity 4.85
- HSP90AA1 (heat shock protein 90 alpha family class A member 1): biochemical pActivity 5.16
- HSP90AB1 (heat shock protein 90 alpha family class B member 1): biochemical pActivity 5.16
- KMT2A (lysine methyltransferase 2A): biochemical pActivity 4.7
- MEN1 (menin 1): biochemical pActivity 4.7
- SMN1 (survival of motor neuron 1, telomeric): biochemical pActivity 5.05
- HSD17B10 (hydroxysteroid 17-beta dehydrogenase 10): biochemical pActivity 5.0
- NPC1 (NPC intracellular cholesterol transporter 1): biochemical pActivity 5.65

Compound: WAY-118992
